long-chain (3S)-3-hydroxyacyl-CoA dehydrogenase (NAD+) activity
Pseudomonas aeruginosa PAO1, Gene Ontology annotations

Catalysis of the reaction: a long-chain (3S)-3-hydroxy fatty acyl-CoA + NAD+ = a long-chain 3-oxo-fatty acyl-CoA + H+ + NADH. A long-chain fatty acid has an aliphatic tail containing 13 to 22 carbons.

Identifier: GO:0016509
Parent terms: is a (3S)-3-hydroxyacyl-CoA dehydrogenase (NAD+) activity
Aspect: molecular function
Evidence codes: IBA biological aspect of ancestor

Genes annotated directly (2):
- fadB: enables, IBA
- PA1737 (3-hydroxyacyl-CoA dehydrogenase): enables, IBA
